microRNA set: skin development
Species: Mus musculus
Database: miEAA, miRPathDB GO Biological process mature

microRNAs (6):
- mmu-miR-135a-5p
- mmu-miR-135b-5p
- mmu-miR-142a-5p
- mmu-miR-23b-3p
- mmu-miR-532-5p
- mmu-miR-582-5p
